ethanolaminephosphotransferase activity
Arabidopsis thaliana, Gene Ontology annotations

Catalysis of the reaction: CDP-ethanolamine + 1,2-diacylglycerol = CMP + a phosphatidylethanolamine.

Identifier: GO:0004307
Parent terms: is a CDP-alcohol phosphatidyltransferase activity
Aspect: molecular function
Evidence codes: IEA electronic annotation

Genes annotated directly (2):
- AAPT1 (aminoalcoholphosphotransferase 1): enables, IEA
- AAPT2 (aminoalcoholphosphotransferase): enables, IEA
